Organism: Homo sapiens
Source: Harmonizome dataset GWASdb SNP-Phenotype Associations
Set type: phenotype
Association: gene-phenotype associations by manual GWAS curation
Measurement: genetic association by data aggregation from genome-wide association and other genetic association studies

Genes (7):
WWOX, PPP3CA, PHF12, THRB, CGNL1, LOC646890, COL28A1

Set: acne
A chronic disorder of the pilosebaceous apparatus associated with an increase in sebum secretion. It is characterized by open comedones (blackheads), closed comedones (whiteheads), and pustular nodules. The cause is unknown, but heredity and age are predisposing factors. (Experimental Factor Ontology, EFO_0003894)
Link: http://jjwanglab.org/gwasdb/gwasdb2/gwasdb2/go_trait/HP:0001061
